MRPL9 (Homo sapiens): relations recorded in curated interaction databases

MRPL9 interacts with ABT1 (BioGRID) [PMID 33961781]; ACAD9 (BioGRID) [PMID 32877691]; ALYREF (IntAct/BioGRID) [PMID 30833792]; APOBEC3C (BioGRID) [PMID 33961781]; APOBEC3D (BioGRID) [PMID 33961781]; ATAD3A (IntAct) [PMID 22453275]; ATAD3B (IntAct) [PMID 22453275]; AUH (BioGRID) [PMID 32877691]; AURKAIP1 (IntAct/BioGRID) [PMID 29568061, 32737313]; C1QBP (BioGRID) [PMID 32877691]; CA12 (IntAct/HPRD) [PMID 16169070]; CAND1 (IntAct/BioGRID) [PMID 21145461]; CDC37 (IntAct/BioGRID) [PMID 32296183]; CFTR (IntAct) [PMID 36012204]; CHCHD1 (IntAct/BioGRID) [PMID 32737313, 32877691]; CIAO1 (IntAct/BioGRID) [PMID 24981860]; CS (BioGRID) [PMID 32877691]; DAP3 (IntAct) [PMID 32737313]; DCAF13 (BioGRID) [PMID 24981860]; DDX28 (BioGRID) [PMID 22939629]; DLD (BioGRID) [PMID 26344197]; DNAJC15 (BioGRID) [PMID 33957083]; EGFR (BioGRID) [PMID 24797263]; EIF4G1 (IntAct/BioGRID) [PMID 26496610]; EIF4H (BioGRID) [PMID 22939629].
MRPL9 interacts with ESR1 (IntAct/BioGRID) [PMID 31527615]; EXD2 (BioGRID) [PMID 32877691]; EZH2 (IntAct/BioGRID) [PMID 24981860]; FAHD1 (BioGRID) [PMID 33961781]; FAM76B (BioGRID) [PMID 24981860]; FAM9B (IntAct/BioGRID) [PMID 25416956]; FASTKD2 (BioGRID) [PMID 32877691]; FASTKD3 (BioGRID) [PMID 32877691]; FASTKD5 (BioGRID) [PMID 32877691]; FAU (BioGRID) [PMID 33961781]; GAA (BioGRID) [PMID 26344197]; GADD45GIP1 (IntAct/BioGRID) [PMID 25278503, 26496610, 28892042, 32737313, 33961781]; GANAB (BioGRID) [PMID 26344197]; GATA3 (IntAct/BioGRID) [PMID 34591612]; GATD3 (BioGRID) [PMID 32877691]; GFM1 (IntAct/BioGRID) [PMID 32737313, 32877691]; GFM2 (BioGRID) [PMID 32877691]; GLI4 (BioGRID) [PMID 33961781]; GNL3 (BioGRID) [PMID 33961781]; H1-1 (BioGRID) [PMID 33961781]; H1-4 (BioGRID) [PMID 33961781]; H1-6 (BioGRID) [PMID 33961781]; H1-7 (BioGRID) [PMID 33961781]; H2AB2 (BioGRID) [PMID 33961781]; H2AB3 (BioGRID) [PMID 33961781].
MRPL9 interacts with H2AC11 (BioGRID) [PMID 33961781]; H2AC13 (BioGRID) [PMID 33961781]; H2AC15 (BioGRID) [PMID 33961781]; H2AC16 (BioGRID) [PMID 33961781]; H2AC17 (BioGRID) [PMID 33961781]; HINT2 (BioGRID) [PMID 32877691]; HNRNPA1 (BioGRID) [PMID 26186194, 33961781]; HNRNPK (IntAct/BioGRID) [PMID 32296183]; HNRNPU (BioGRID) [PMID 33961781]; HSCB (BioGRID) [PMID 33957083]; HSPD1 (IntAct/BioGRID) [PMID 29568061]; HTRA4 (IntAct/BioGRID) [PMID 31470122]; IGF2BP3 (BioGRID) [PMID 33961781]; ILF3 (BioGRID) [PMID 22939629]; ITSN2 (IntAct/BioGRID) [PMID 26496610]; JUP (IntAct/BioGRID) [PMID 26496610]; KRR1 (BioGRID) [PMID 33961781]; LARP7 (BioGRID) [PMID 29845934]; LIN28A (BioGRID) [PMID 33961781]; LRPPRC (BioGRID) [PMID 32877691]; LRRK2 (IntAct) [PMID 31046837]; MALSU1 (IntAct/BioGRID) [PMID 28892042, 33961781]; MAPT (IntAct) [PMID 35063084]; MCUB (BioGRID) [PMID 32877691]; MDH2 (BioGRID) [PMID 32877691].
MRPL9 interacts with MEPCE (BioGRID) [PMID 24981860, 29845934]; METTL15 (BioGRID) [PMID 32877691]; METTL17 (BioGRID) [PMID 24981860, 32877691]; MGST3 (IntAct) [PMID 29568061]; MICALL1 (IntAct/BioGRID) [PMID 26496610]; MIEF1 (IntAct) [PMID 28892042]; MRM1 (BioGRID) [PMID 29568061]; MRPL1 (IntAct/BioGRID) [PMID 26496610]; MRPL10 (IntAct/BioGRID) [PMID 25278503, 26496610, 28514442, 28892042, 32737313, 33961781]; MRPL11 (IntAct/BioGRID) [PMID 22939629, 25278503, 28892042, 32737313, 32877691]; MRPL12 (IntAct/BioGRID) [PMID 22939629, 26496610, 32737313, 33961781]; MRPL13 (IntAct/BioGRID) [PMID 22939629, 25278503, 26496610, 28892042, 32737313, 33961781]; MRPL14 (IntAct/BioGRID) [PMID 25278503, 26496610, 28892042, 32737313]; MRPL15 (IntAct/BioGRID) [PMID 22939629, 24981860, 25278503, 26496610, 28892042, 32737313]; MRPL16 (IntAct/BioGRID) [PMID 25278503, 26496610, 28892042, 32737313]; MRPL17 (IntAct/BioGRID) [PMID 25278503, 26344197, 26496610, 28892042, 32737313]; MRPL18 (IntAct/BioGRID) [PMID 24981860, 25278503, 26344197, 26496610, 28892042, 33961781]; MRPL19 (IntAct/BioGRID) [PMID 22939629, 24981860, 25278503, 26496610, 28892042, 32737313]; MRPL2 (IntAct/BioGRID) [PMID 22939629, 25278503, 26344197, 26496610, 28892042, 32737313 and 1 more]; MRPL20 (IntAct/BioGRID) [PMID 25278503, 26496610, 28892042, 32737313]; MRPL21 (IntAct/BioGRID) [PMID 25278503, 26496610, 28892042, 32737313]; MRPL22 (IntAct/BioGRID) [PMID 25278503, 26496610, 28892042]; MRPL23 (IntAct/BioGRID) [PMID 22939629, 25278503, 26496610, 28892042, 32737313, 33961781]; MRPL24 (IntAct/BioGRID) [PMID 25278503, 26344197, 26496610, 28892042, 32737313]; MRPL27 (IntAct/BioGRID) [PMID 24981860, 25278503, 26496610, 28892042, 32737313, 33961781].
MRPL9 interacts with MRPL28 (IntAct/BioGRID) [PMID 22939629, 25278503, 26186194, 26344197, 26496610, 28514442 and 3 more]; MRPL3 (IntAct/BioGRID) [PMID 22939629, 25278503, 26344197, 26496610, 28892042, 32737313]; MRPL30 (IntAct/BioGRID) [PMID 25278503, 26496610, 28892042, 32737313, 33961781]; MRPL32 (IntAct/BioGRID) [PMID 22939629, 25278503, 26344197, 26496610, 28892042, 32737313]; MRPL33 (IntAct/BioGRID) [PMID 25278503, 26496610, 28892042, 32737313, 33961781]; MRPL34 (IntAct/BioGRID) [PMID 25278503, 26496610, 28892042, 32737313]; MRPL35 (IntAct/BioGRID) [PMID 25278503, 26496610, 28892042, 32737313, 33961781]; MRPL36 (IntAct) [PMID 25278503, 28892042, 32737313]; MRPL37 (IntAct/BioGRID) [PMID 22939629, 25278503, 26186194, 26344197, 26496610, 28892042 and 2 more]; MRPL38 (IntAct/BioGRID) [PMID 22939629, 25278503, 26344197, 26496610, 28892042, 32737313]; MRPL39 (IntAct/BioGRID) [PMID 22939629, 25278503, 26186194, 26344197, 26496610, 28892042 and 2 more]; MRPL4 (IntAct/BioGRID) [PMID 25278503, 26186194, 26496610, 28514442, 28892042, 32737313 and 1 more]; MRPL40 (IntAct/BioGRID) [PMID 22939629, 25278503, 26496610, 28892042, 32737313]; MRPL41 (IntAct/BioGRID) [PMID 25278503, 26496610, 28514442, 28892042, 32737313, 33961781]; MRPL42 (IntAct/BioGRID) [PMID 25278503, 26496610, 28514442, 28892042, 32737313, 33961781]; MRPL43 (IntAct/BioGRID) [PMID 25278503, 26496610, 28892042, 32737313]; MRPL44 (IntAct/BioGRID) [PMID 22939629, 25278503, 26496610, 28892042, 32737313]; MRPL45 (IntAct/BioGRID) [PMID 22939629, 25278503, 26344197, 26496610, 28892042, 32737313]; MRPL46 (IntAct/BioGRID) [PMID 25278503, 26344197, 26496610, 28892042, 32737313, 33961781]; MRPL47 (IntAct/BioGRID) [PMID 25278503, 26186194, 26344197, 26496610, 28514442, 28892042 and 2 more]; MRPL48 (IntAct/BioGRID) [PMID 25278503, 26344197, 26496610, 28892042, 32737313]; MRPL49 (IntAct/BioGRID) [PMID 24981860, 25278503, 26496610, 28892042, 32737313]; MRPL50 (IntAct/BioGRID) [PMID 25278503, 26496610, 28514442, 28892042, 32737313, 33961781]; MRPL51 (IntAct/BioGRID) [PMID 25278503, 26496610, 28892042, 32737313, 33961781]; MRPL52 (IntAct/BioGRID) [PMID 25278503, 26496610, 28892042, 33961781].
MRPL9 interacts with MRPL53 (IntAct/BioGRID) [PMID 25278503, 26496610, 28892042, 32737313, 33961781]; MRPL54 (IntAct/BioGRID) [PMID 26496610, 28892042, 32737313]; MRPL55 (IntAct/BioGRID) [PMID 22939629, 28892042, 32737313]; MRPL57 (IntAct) [PMID 25278503, 28892042, 32737313]; MRPL58 (IntAct/BioGRID) [PMID 20186120, 25278503, 26496610, 28892042, 32737313, 32877691]; MRPS10 (IntAct) [PMID 32737313]; MRPS11 (IntAct) [PMID 32737313]; MRPS12 (IntAct/BioGRID) [PMID 32737313, 32877691]; MRPS14 (IntAct) [PMID 32737313]; MRPS15 (IntAct) [PMID 32737313]; MRPS16 (IntAct) [PMID 32737313]; MRPS17 (IntAct/BioGRID) [PMID 32737313, 33961781]; MRPS18A (IntAct/BioGRID) [PMID 24981860, 25278503, 26496610, 28892042, 32737313, 33961781]; MRPS18B (IntAct) [PMID 32737313]; MRPS18C (IntAct) [PMID 32737313]; MRPS2 (IntAct) [PMID 32737313]; MRPS21 (IntAct) [PMID 32737313]; MRPS22 (IntAct) [PMID 32737313]; MRPS23 (IntAct) [PMID 32737313]; MRPS24 (IntAct) [PMID 32737313]; MRPS25 (IntAct/BioGRID) [PMID 32737313, 33961781]; MRPS26 (IntAct/BioGRID) [PMID 32737313, 32877691]; MRPS27 (IntAct) [PMID 32737313]; MRPS28 (IntAct) [PMID 32737313]; MRPS30 (IntAct/BioGRID) [PMID 25278503, 26186194, 26496610, 28514442, 28892042, 32737313 and 1 more].
MRPL9 interacts with MRPS31 (IntAct) [PMID 32737313]; MRPS33 (IntAct) [PMID 32737313]; MRPS34 (IntAct) [PMID 32737313]; MRPS35 (IntAct) [PMID 32737313]; MRPS5 (IntAct) [PMID 32737313]; MRPS6 (IntAct) [PMID 32737313]; MRPS7 (IntAct) [PMID 32737313]; MRPS9 (IntAct) [PMID 32737313]; MRRF (BioGRID) [PMID 32877691]; MSI1 (BioGRID) [PMID 33961781]; MTERF3 (BioGRID) [PMID 32877691]; MTG1 (BioGRID) [PMID 32877691]; MTG2 (BioGRID) [PMID 32877691]; MTIF2 (BioGRID) [PMID 32877691]; MTIF3 (BioGRID) [PMID 32877691]; MTRES1 (BioGRID) [PMID 27499296, 32877691]; MTRF1 (BioGRID) [PMID 32877691]; MTRF1L (BioGRID) [PMID 32877691]; MTRFR (BioGRID) [PMID 32877691]; MYC (BioGRID) [PMID 35013218]; MYCN (BioGRID) [PMID 35013218]; NANOG (BioGRID) [PMID 26687479]; NDUFAB1 (IntAct) [PMID 28892042]; NEIL1 (BioGRID) [PMID 33961781]; NGRN (BioGRID) [PMID 32877691].
MRPL9 interacts with NLN (IntAct/BioGRID) [PMID 26496610]; NSF (BioGRID) [PMID 26344197]; PLBD2 (BioGRID) [PMID 26344197]; PLEKHA4 (BioGRID) [PMID 31091453]; PLP2 (BioGRID) [PMID 22939629]; PMPCA (BioGRID) [PMID 32877691]; PMPCB (BioGRID) [PMID 32877691]; POU5F1 (BioGRID) [PMID 26687479]; PRR3 (BioGRID) [PMID 33961781]; PTCD3 (IntAct) [PMID 32737313]; RANBP1 (BioGRID) [PMID 35271311]; RBMS2 (BioGRID) [PMID 33961781]; RBMS3 (BioGRID) [PMID 26186194, 33961781]; RECQL4 (BioGRID) [PMID 29229926]; RHOG (BioGRID) [PMID 31871319]; RPL10 (BioGRID) [PMID 33961781]; RPL13 (BioGRID) [PMID 26186194, 33961781]; RPL13A (BioGRID) [PMID 33961781]; RPL17 (BioGRID) [PMID 33961781]; RPL18 (BioGRID) [PMID 33961781]; RPL19 (BioGRID) [PMID 33961781]; RPL23A (BioGRID) [PMID 33961781]; RPL26 (BioGRID) [PMID 33961781]; RPL27A (BioGRID) [PMID 33961781]; RPL35 (BioGRID) [PMID 33961781].
MRPL9 interacts with RPL37 (BioGRID) [PMID 33961781]; RPL6 (BioGRID) [PMID 26186194, 33961781]; RPS6 (BioGRID) [PMID 33961781]; RPS8 (BioGRID) [PMID 26186194, 33961781]; RPUSD3 (BioGRID) [PMID 32877691]; RPUSD4 (BioGRID) [PMID 32877691]; SAT1 (IntAct/BioGRID) [PMID 19060904]; SCFD1 (BioGRID) [PMID 26344197]; SERBP1 (BioGRID) [PMID 28695742]; SLC25A10 (BioGRID) [PMID 26496610]; SLC25A3 (BioGRID) [PMID 22939629]; SLIRP (BioGRID) [PMID 32877691]; SLX4 (IntAct) [PMID 19596235]; SNRNP70 (BioGRID) [PMID 29802200]; SOX2 (IntAct/BioGRID) [PMID 23667531, 34732716]; SRSF3 (BioGRID) [PMID 33961781]; SRSF4 (BioGRID) [PMID 33961781]; SRSF5 (BioGRID) [PMID 33961781]; SRSF7 (BioGRID) [PMID 33961781]; SSBP1 (BioGRID) [PMID 32877691]; TACO1 (BioGRID) [PMID 32877691]; TBRG4 (BioGRID) [PMID 32877691]; THAP3 (BioGRID) [PMID 33961781]; THAP9 (IntAct/BioGRID) [PMID 26496610]; TK2 (IntAct/BioGRID) [PMID 26496610].
MRPL9 interacts with TMEM177 (BioGRID) [PMID 22939629]; TMEM70 (BioGRID) [PMID 32877691]; TMEM92 (IntAct/BioGRID) [PMID 26496610]; TRIM28 (BioGRID) [PMID 29955894]; TRIM67 (BioGRID) [PMID 36215168]; TRMT61B (IntAct/BioGRID) [PMID 29568061]; TRUB2 (BioGRID) [PMID 32877691]; TSFM (BioGRID) [PMID 32877691]; TUFM (BioGRID) [PMID 32877691]; UBE3A (BioGRID) [PMID 29511261]; VWA8 (BioGRID) [PMID 32877691]; YBX1 (IntAct/BioGRID) [PMID 22118625, 33961781]; YBX2 (BioGRID) [PMID 33961781]; ZC3H3 (BioGRID) [PMID 26186194, 33961781]; ZC3HAV1 (BioGRID) [PMID 29395067]; ZNF22 (BioGRID) [PMID 26186194]; ZNF485 (BioGRID) [PMID 33961781]; ZRANB1 (BioGRID) [PMID 35944360].
MRPL9 is in a complex with DAP3 (CORUM) [PMID 14681386]; GADD45GIP1 (IntAct) [PMID 14681455, 25838379, 26789594, 27023846]; KGD4 (CORUM) [PMID 14681386]; LACTB (CORUM) [PMID 14681386]; MRPL1 (IntAct/CORUM) [PMID 14681386, 14681455, 25838379, 26789594, 27023846]; MRPL10 (IntAct/CORUM) [PMID 14681386, 14681455, 25838379, 26789594, 27023846]; MRPL11 (IntAct/CORUM) [PMID 14681386, 14681455, 25838379, 26789594, 27023846]; MRPL12 (IntAct/CORUM) [PMID 14681386, 14681455, 25838379, 26789594, 27023846]; MRPL13 (IntAct/CORUM) [PMID 14681386, 14681455, 25838379, 26789594, 27023846]; MRPL14 (IntAct/CORUM) [PMID 14681386, 14681455, 25838379, 26789594, 27023846]; MRPL15 (IntAct/CORUM) [PMID 14681386, 14681455, 25838379, 26789594, 27023846]; MRPL16 (IntAct/CORUM) [PMID 14681386, 14681455, 25838379, 26789594, 27023846]; MRPL17 (IntAct/CORUM) [PMID 14681386, 14681455, 25838379, 26789594, 27023846]; MRPL18 (IntAct/CORUM) [PMID 14681386, 14681455, 25838379, 26789594, 27023846]; MRPL19 (IntAct/CORUM) [PMID 14681386, 14681455, 25838379, 26789594, 27023846]; MRPL2 (IntAct/CORUM) [PMID 14681386, 14681455, 25838379, 26789594, 27023846]; MRPL20 (IntAct/CORUM) [PMID 14681386, 14681455, 25838379, 26789594, 27023846]; MRPL21 (IntAct/CORUM) [PMID 14681386, 14681455, 25838379, 26789594, 27023846]; MRPL22 (IntAct/CORUM) [PMID 14681386, 14681455, 25838379, 26789594, 27023846]; MRPL23 (IntAct/CORUM) [PMID 14681386, 14681455, 25838379, 26789594, 27023846]; MRPL24 (IntAct/CORUM) [PMID 14681386, 14681455, 25838379, 26789594, 27023846]; MRPL27 (IntAct/CORUM) [PMID 14681386, 14681455, 25838379, 26789594, 27023846]; MRPL28 (IntAct/CORUM) [PMID 14681386, 14681455, 25838379, 26789594, 27023846]; MRPL3 (IntAct/CORUM) [PMID 14681386, 14681455, 25838379, 26789594, 27023846]; MRPL30 (IntAct/CORUM) [PMID 14681386, 14681455, 25838379, 26789594, 27023846].
MRPL9 is in a complex with MRPL32 (IntAct/CORUM) [PMID 14681386, 14681455, 25838379, 26789594, 27023846]; MRPL33 (IntAct/CORUM) [PMID 14681386, 14681455, 25838379, 26789594, 27023846]; MRPL34 (IntAct/CORUM) [PMID 14681386, 14681455, 25838379, 26789594, 27023846]; MRPL35 (IntAct/CORUM) [PMID 14681386, 14681455, 25838379, 26789594, 27023846]; MRPL36 (IntAct/CORUM) [PMID 14681386, 14681455, 25838379, 26789594, 27023846]; MRPL37 (IntAct/CORUM) [PMID 14681386, 14681455, 25838379, 26789594, 27023846]; MRPL38 (IntAct/CORUM) [PMID 14681386, 14681455, 25838379, 26789594, 27023846]; MRPL39 (IntAct/CORUM) [PMID 14681386, 14681455, 25838379, 26789594, 27023846]; MRPL4 (IntAct/CORUM) [PMID 14681386, 14681455, 25838379, 26789594, 27023846]; MRPL40 (IntAct/CORUM) [PMID 14681386, 14681455, 25838379, 26789594, 27023846]; MRPL41 (IntAct/CORUM) [PMID 14681386, 14681455, 25838379, 26789594, 27023846]; MRPL42 (IntAct/CORUM) [PMID 14681386, 14681455, 25838379, 26789594, 27023846]; MRPL43 (IntAct/CORUM) [PMID 14681386, 14681455, 25838379, 26789594, 27023846]; MRPL44 (IntAct/CORUM) [PMID 14681386, 14681455, 25838379, 26789594, 27023846]; MRPL45 (IntAct/CORUM) [PMID 14681386, 14681455, 25838379, 26789594, 27023846]; MRPL46 (IntAct/CORUM) [PMID 14681386, 14681455, 25838379, 26789594, 27023846]; MRPL47 (IntAct/CORUM) [PMID 14681386, 14681455, 25838379, 26789594, 27023846]; MRPL48 (IntAct/CORUM) [PMID 14681386, 14681455, 25838379, 26789594, 27023846]; MRPL49 (IntAct/CORUM) [PMID 14681386, 14681455, 25838379, 26789594, 27023846]; MRPL50 (IntAct/CORUM) [PMID 14681386, 14681455, 25838379, 26789594, 27023846]; MRPL51 (IntAct/CORUM) [PMID 14681386, 14681455, 25838379, 26789594, 27023846]; MRPL52 (IntAct/CORUM) [PMID 14681386, 14681455, 25838379, 26789594, 27023846]; MRPL53 (IntAct/CORUM) [PMID 14681386, 14681455, 25838379, 26789594, 27023846]; MRPL54 (IntAct/CORUM) [PMID 14681386, 14681455, 25838379, 26789594, 27023846]; MRPL55 (IntAct/CORUM) [PMID 14681386, 14681455, 25838379, 26789594, 27023846].
MRPL9 is in a complex with MRPL57 (IntAct) [PMID 14681455, 25838379, 26789594, 27023846]; MRPL58 (IntAct) [PMID 14681455, 25838379, 26789594, 27023846]; MRPS10 (CORUM) [PMID 14681386]; MRPS11 (CORUM) [PMID 14681386]; MRPS12 (CORUM) [PMID 14681386]; MRPS14 (CORUM) [PMID 14681386]; MRPS15 (CORUM) [PMID 14681386]; MRPS16 (CORUM) [PMID 14681386]; MRPS17 (CORUM) [PMID 14681386]; MRPS18A (IntAct/CORUM) [PMID 14681386, 14681455, 25838379, 26789594, 27023846]; MRPS18B (CORUM) [PMID 14681386]; MRPS18C (CORUM) [PMID 14681386]; MRPS2 (CORUM) [PMID 14681386]; MRPS21 (CORUM) [PMID 14681386]; MRPS22 (CORUM) [PMID 14681386]; MRPS23 (CORUM) [PMID 14681386]; MRPS24 (CORUM) [PMID 14681386]; MRPS25 (CORUM) [PMID 14681386]; MRPS26 (CORUM) [PMID 14681386]; MRPS27 (CORUM) [PMID 14681386]; MRPS28 (CORUM) [PMID 14681386]; MRPS30 (IntAct/CORUM) [PMID 14681386, 14681455, 25838379, 26789594, 27023846]; MRPS31 (CORUM) [PMID 14681386]; MRPS33 (CORUM) [PMID 14681386]; MRPS34 (CORUM) [PMID 14681386].
MRPL9 is in a complex with MRPS35 (CORUM) [PMID 14681386]; MRPS5 (CORUM) [PMID 14681386]; MRPS6 (CORUM) [PMID 14681386]; MRPS7 (CORUM) [PMID 14681386]; MRPS9 (CORUM) [PMID 14681386].